Organism: Homo sapiens
Source: Alliance of Genome Resources disease annotations
Evidence codes: IAGP association of genotype and phenotype; IEA electronic annotation

Associated genes (1):
- AGPAT2 (1-acylglycerol-3-phosphate O-acyltransferase 2): implicated via orthology, IEA based on Agpat2 (Mmu) | implicated, IAGP

Disease: congenital generalized lipodystrophy type 1
A congenital generalized lipodystrophy that has material basis in an autosomal recessive mutation of AGPAT2 on chromosome 9q34.3.
Identifier: DOID:0111135
Synonyms: AGPAT2-related Brunzell syndrome; Berardinelli Seip congenital lipodystrophy type 1; BSCL1; CGL1
Parent terms: is a congenital generalized lipodystrophy
